Relations of Homo sapiens MAP1S in MSigDB transcription factor motif sets, through Pathway Commons

MAP1S has its expression controlled by MAF; MYB; SPI1.